Factor: E2F8 (E2F transcription factor 8) (part 1 of 8)
Species: Homo sapiens
Database: GTRD 20.06
Method: at least one ChIP-seq meta-cluster of the factor in the promoter, -1000 to +100 bp from the transcription start site

Bound genes (22839):
TBC1D2B, LMNB1, KCNC4, ARL5B, UTP6, MECOM, RAD21-AS1, RCAN2, KCNF1, ADCY4, NCAM2, AC005280.1, KCND2, PRNP, ARRDC1, ENSG00000275646, LRRC37A17P, PARP11, VPS26B, AIFM1, ENSG00000252211, DNAJC8, XPO5, CLMP, ENSG00000268267,
IBA57, KIAA1671-AS1, F8, RFNG, DDX3P2, TFB1M, LOC101928893, ENSG00000063587, SIX5, ENSG00000237552, SLC25A26, RN7SL371P, PRORP, KAT5, CIMIP4, AFG2B, KATNAL1, ENSG00000253603, RPP38-DT, AC046195.2, SLC17A6, PNPT1, ENSG00000231588, UBAC2-AS1, AC090912.1,
YY1, ENSG00000255968, CXCR4, UBE2T, ZNF827, DEDD, FCF1P4, ZNF793, RUFY1, AC243829.5, ZNF276, AC005625.1, ACRBP, GNRHR2, MRPS23, C17orf58, SKA2, ANGPTL2, NCBP2L, LCORL, AL359915.1, LCE3A, UQCC1, DYNLT2, LASP1,
LIN7A, CD226, TTC23L, OPTN, OTUD6B-AS1, IHH, BMP2K, LINC02052, ENSG00000250938, ZNF473-AS1, RNU6-1200P, ATP7A, AKT1S1, PDHA1, PNMA8B, CD1D, RHBDL3, DRAP1, GNPTAB, AEBP1, HSD17B4, IGFLR1, NPB, SLC23A2, SLC11A1,
U73169.1, NSUN3, CDK10, C1QTNF5, AMFR, MAPK14, RMDN3, C5orf34, ABT1, RPL31P50, SEPTIN5, SLC35H1, KDM2A, IRF1, BCAT2, AL137002.1, TUSC2, LINC02889, RPS19, ZKSCAN8, PBX1, RBM25, PRKD3, ZNF692, ENSG00000276496,
IGHV1-58, ENSG00000281446, MYH14, FUCA1, SCN4B, NPM1, GPR176-DT, ENSG00000253330, HCG20, CA14, PPM1M, SEC24B, WASHC2C, BBS1, SNORD35B, DIS3, PRDM2, RAB32, NOX5, ARL2-SNX15, ENSG00000250290, ENSG00000278026, LRRCC1, FCRLB, AC005486.1,
ZNF280C, ABCC10, MIR4710, ZNF781, PERP, POM121L2, ZFX-AS1, ST20-MTHFS, RRAGA, LYL1, MYH9-DT, CELA2A, GSPT1, MIR6777, E2F4, ALDH16A1, RPL23AP21, TNFRSF10D, FAM21EP, ENSG00000215156, ENSG00000250666, ENSG00000260702, AL109614.1, ENSG00000281937, FAAH,
AC100778.1, AL035415.1, FIBCD1, AC005324.5, FGD5-AS1, USP43, SLFN5, ENSG00000237004, PLEKHH3, AC243571.2, WHAMMP4, TNFRSF8, PGBD3P4, CRIM1-DT, GLRA1, FCHSD1, NEK6, ATP8A1, HINFP, TM4SF19, AC242988.1, ENSG00000244273, OOSP1P1, ORC5, RNF38,
FBXW8, STOML1, SLC16A7, PANK2, PEX6, ENSG00000244300, RAC2, PPIA, RETSAT, ZBED1, CSHL1, AGTR1, RGPD2, COX5A, AC015795.1, ZNF740, CAP2, DERA, LINC02798, LINC02583, PEX3, SCAT2, SLC68A1, VIRMA-DT, SCFD1,
RANGAP1, MIR6803, GLI4, DGAT2-DT, C8G, LOC100288637, NMUR1, RRH, LOC101927993, ELAVL4-AS1, RMDN2, MPZ, NEU4, AC127459.1, ENSG00000279067, RAB33B-AS1, ENSG00000266955, OAT, CDH2, ENSG00000267519, PLEKHH1, THAP5, RPP25L, FBXO21, PPP1R9A,
ADAMTSL5, LRCH4, AC026471.1, SP4, LETM2, NAMPT-AS1, UFD1, RSPH1, ZMYND10, MIR4641, AC092803.1, RASSF1, DOP1A, CDC45, BAP1, ENSG00000230092, CSF2RB, TACC2, ENSG00000244560, RSBN1L, MTHFSD, NBPF12, PROSER1, ENSG00000257954, FOXO3,
FRG1CP, RNF144B, BRMS1L, ENSG00000227910, PNCK, ENSG00000240790, PCBP2P4, JAG1, VAPA, DNTTIP2, SLC8A2, ENSG00000270111, CACNA2D4, AC106739.1, POLR2L, ENSG00000256950, ZNF337-AS1, VRK3, CENATAC, REN, DHRS4-AS1, ZNF737, ZNF266, AC011495.3, CT66,
TPSD1, AC099684.3, JPT2, PDZD4, TREX1, C15orf40, ENSG00000237539, MCCC1, LGR4, RCHY1, MIR4769, LINC02321, ENSG00000270435, AC106028.2, AC145124.1, MIR181D, RPL21, RFC3, PDS5A, IGF1R, AL512604.3, MIR3177, CALN1, CLNS1A, ENSG00000213383,
TIMM22, AL157888.1, KLK13, ENSG00000229970, PLCG1-AS1, AC113615.1, RABL2B, EPSTI1, ATF5, UCP3, ENSG00000226608, PPP1R21, POU4F2, PIN1, TSR2, ENSG00000233203, ENSG00000260249, CFAP20, NKAIN1, ATG2A, NELFE, MIR181A2HG, LOC101927377, NDUFA7, EIF2B2,
MOB1A, MIR933, HYKK, AC073896.4, RNA5SP411, Vault-3, RN7SKP222, CLEC4A, ENSG00000230216, ATF4, ENSG00000242797, TUBA3C, STRAP, FAM114A2, LINC01303, SCAT8, SYT9-AS1, Z96074.1, PIK3AP1, MFGE8, POP4, FUOM, BNC1, RBPMS, CA1,
PIK3R5, SMIM47, RUSC2, ZNHIT3, PSMA6, TMEM147, ANKRD26, ZNF419, AKAP9, LOC107984948, GOLGA2P11, GTF2H2C, NFATC3, LINC02068, ACADSB, CAMK1G, METTL25B, RPS2P37, FEZF1-AS1, MTMR11, AP000892.1, PSKH2, AC115618.1, AHSA2P, AC114730.1,
AP000864.1, DDX10P2, TP53INP2, SLC35F4, COL21A1, LZTR1, BRSK1, EBPL, ENSG00000279983, PIP4P2, C6orf89, ZNF682, EIF1, TMEM139, LINC01664, ZNF512, CHD4, FGF12, AC010536.3, OR4D10, AC127496.2, ILF3, CPNE4, SCARNA4, GOLPH3L,
ENSG00000260233, ENSG00000258044, VTI1B, ATP5MGP3, ENSG00000236352, GID8, CYBRD1, H2BC15, ACTE1P, BTBD3, GPA33, CEP104, GM2A, LINC02614, CD72, LOC101928965, UBE2L5, TBX2, SLC16A12-AS1, COQ6, MAP3K7CL, ENSG00000259581, ENSG00000269961, PRSS42P, AL391262.1,
RORB, RNA5-8SP2, MEX3D, FXR2, AMIGO2, NISCH, ENSG00000278106, ENSG00000270299, OVOL1, KANSL1-AS1, USP44, ZNF317, SCARB2, VPS13D, SNORD42B, MRFAP1L2, KCNA6-AS1, CLDN10-AS1, SUPT7L, AC024361.3, ENSG00000279758, METTL26, LINC02312, ENSG00000282988, CENPO,
ENSG00000258461, SH3PXD2B, ZNF235, CCNL1, PRXL2B, LINC02226, SNORA31B, ENSG00000272277, MSRB3, RAB5A, MROH8, SIRT7, NLRC4, WWOX, MIR5587, SMC3, MIR4294, ENSG00000225746, MTFR1L, AC135279.4, GPRASP1, ADPRHL1, DRC10, DNAJA1, ENSG00000227242,
USP2-AS1, RNVU1-21, SCN1B, FRMD5, SHANK2, PLEKHH2, TSKU-AS1, NELL1, ENSG00000254014, TBC1D3P7, AMDHD1, AC104653.2, GCNT2P1, ENSG00000264668, RBBP6, EVI5L, SCAF11, APOLD1, ENSG00000229672, MPST, ERCC1, AGPAT2, CACYBP, ZNF426, TGM5,
ANKRD16, PHYH, NUP50-DT, IMPDH2, ENSG00000272692, NINL, HNRNPUL1, H4C4, SRGAP2, HMGB4, VPS39, NKX2-5, RIOK2, RNU6-1214P, UQCRFS1-DT, TICAM2, MRPL20-AS1, APC2, ATAD5, DDX11, TIAM2, GABRR1, ENSG00000258376, ENSG00000224988, CR559946.2,
ENSG00000279504, LRR1, ENSG00000231154, CTNNBIP1, RUMY4, MCM7, MIR6514, HOXC9, RHEX, VEGFC, RN7SKP57, PMVK, PATJ, ENSG00000237194, FAM86HP, FPR2, TPST1, PKD1L2, LRFN3, MBLAC1, ENSG00000282885, RIMKLB, MSANTD3, ENSG00000223714, EXOC3,
RPL3, Z99572.1, RNA5SP412, TMEM53, IDH3A, FAM110D, E2F3, AC104564.2, TNRC6C, STAG1, TMEM164, S100A1, AC009509.4, DIP2C, NUDT19, AC239799.1, KRTAP5-5, DENND6A, AL162171.1, TMEM170A, AHSA1, MIR548AA2, UBE2H, AC068295.1, H4C8,
BRSK2, MRPL30, ENSG00000259685, AC026726.1, AC010487.3, RN7SL37P, STK24, CNOT3, FAM163B, HS6ST3, FAM111A, INAVA, IFNAR1, PLEKHM1P1, LINC02140, CHFR, AC144831.1, ZNF502, GPR19, ZNF678, MDGA1, ENSG00000235332, SULT2B1, MIR4795, PAK2,
PIK3IP1, ENSG00000260413, SHLD1, ENSG00000254699, DYRK4, MIRLET7I, NDUFB6, CASC18, POU2F1, CKS1B, TBC1D8, CASP8AP2, LINC03126, ENSG00000265179, HAND2-AS1, MRPL52, COL4A3, DNPH1, AP003469.3, ACAD8, H2AC8, ZNF660, GLIPR1, AC009271.1, PPP1R35-AS1,
SDHAF3, ENSG00000182965, HRAS, B9D1, IMPA1, KCNG3, KNL1, GNB4, CCDC184, ARHGAP6, MIR339, ACTN1, BLVRA, ENSG00000279613, LCNL1, PAQR6, ENSG00000260774, MICAL1, SFT2D2, RC3H1-DT, TMEM185A, CT70, CCL27, USP32, BRF1,
SOCS3-DT, ENSG00000267642, TRPS1, RAPGEF5, OTUB1, DCLK1, YBX2, STX8, RPL5P24, INPP5K, TMEM25, SIRPG-AS1, CPEB4, TSNAX, ENSG00000145075, ZBED3-AS1, MYL3, CHD3, DYNC1H1, SSH2, DRAM1, TMEM184B, NYAP2, RIMS4, JKAMP,
KLF2-DT, ENSG00000223457, ARPC5L, PLCH1, HBS1L, IFT56, ENSG00000171714, PCDHA2, RLIG1, ENSG00000260778, MIA2-AS1, EXOSC2, KATNAL2, MYO7A, MAP1LC3B, MYO7B, SCN4A, BZW2, PRR15, RANBP10, CYB561D1, DENND6A-DT, AZGP1, APOL3, ZCCHC24,
LOC105370455, KMT2A, FZD4, RAF1, LINC00659, PSMB7, AC092447.4, SEMA6A, WAPL, CETN3-AS1, ADA, MLLT1, C9orf78, ZNF778-DT, RBM15B, PACRG, ITGAX, ENSG00000254034, B3GLCT, TES, BTBD18, SCLT1, PCDH7, AIFM2, ENSG00000242242,
DPPA2, RUFY4, ZNF470, MPP3, AC246785.3, BCL2L2-PABPN1, MOB1B, GCLM, AC011676.4, TMEM150C, ANGPT1, SLC12A4, PYGL, PA2G4, BEST2, BICC1, LIPA, FGF13-AS1, FAM135B, AL355810.1, DUT, LOC105371430, CHMP4A, ENSG00000249249, TEAD1,
PLXNA4, EME2, TG, EEF1G, ENSG00000229766, TTLL11, ADH1B, ENSG00000279354, PBX3, ENSG00000256951, AC123912.1, ACACA, VPS33A, ENSG00000251583, CREB3, COQ8A, IFT74, SNORD58A, PROSER2-AS1, POLR2H, AC100861.2, MELK, TCL1B, AL138966.2, ENSG00000228201,
GTPBP6, BLOC1S5, RNU6-1162P, LAMA2, FOXN2, SLC23A1, MIR4771-2, HSPB8, CHCT1, ENSG00000260992, TMEM117, ENSG00000275201, NWD2, ELK3, FADD, ENSG00000231655, AC006450.1, LRRC8D, SERPINE1, ENSG00000270513, AC008738.2, UBL5, AC138466.1, ITGB3BP, CERS2,
MIR3153, LINC00467, RGL3, CYMP-AS1, ENSG00000267416, ENSG00000237517, SEC24D, DNAH11, ZNF408, TMTC2, CATSPERB, ENSG00000249051, FAM66C, COPS2, RASSF8-AS1, ARMCX6, PIERCE1, OR4F15, AL357832.1, PRO1804, RPS19BP1, ENSG00000232518, EHBP1-AS1, LOC124906002, RN7SL646P,
RGS7BP, ANXA9, CRYZL2P, ENSG00000259080, ARHGEF28, IRF2, ZNF808, IGLVV-66, MIR4506, SNORA74, AC006116.9, ZDHHC20P1, SYNPO, ANG, RNU2-63P, PGR, UGDH-AS1, ENSG00000213148, RNU6-1232P, RPS20P28, IQSEC2, MIR1206, ATP2A2, LPGAT1, TEX44,
SEPTIN1, ALKBH5, ENSG00000226886, NMNAT1, LOC124900179, DOLK, ENSG00000259285, FOSL2, RANBP2, RHOB, PLOD3, ENSG00000271711, ZNF37BP, NKX3-2, SORD, ALDH3A1, MIX23, DNAAF4-CCPG1, HOXB5, CRLF2, ENSG00000259784, ZNF850, VAX2, ZBTB8B, RELB,
AC067751.1, RTN4IP1, NEUROG3, FER1L6, KLHL24, MBD5, RLIM, SNX9, ENSG00000283251, UST, ENSG00000280152, ENSG00000227634, WDR91, ENSG00000233327, GPR88, RNF34, SCUBE1-AS1, SPRYD7, LINC00303, UQCRFS1, BIRC3, TP53RK, PPCDC, RNU6-8, EFL1,
ANKZF1, ENSG00000196593, PLSCR1, OTUD4, JAKMIP2, ATP5F1A, LINC02389, ENSG00000228639, MTFMT, SNHG32, MRPL21, MIR5696, FGD6, ENSG00000178734, GET3, MLPH, AC096992.2, PAPOLG, CEP63, CT75, AC009988.1, ENSG00000241990, GOLGA3, ENSG00000258813, TEX19,
SBF1, DOK7, ENSG00000239944, RRP15, AL596087.3, ENSG00000229276, ZNF75A, TM6SF1, WFS1, UNC5A, IL17RA, DGAT1, ENSG00000260742, PSMD2, HES4, FAM111B, ENSG00000268869, C1QBP, TUBA8, DR1, MYO18B, ENSG00000253669, NCEH1, PLAA, INCENP,
ENSG00000278324, SPMIP11, POLR3G, KCNK17, MDH1B, RAB30, XPO7, RAB11FIP2, HDAC9, FAM237A, TMEM92, TANK, TBC1D10C, LINC02506, AC034102.6, DOCK1, AP000781.1, PRR3, POM121L9P, SUSD2, AC022196.1, SAP130, JARID2, SOCS2, RPLP2P4,
PTBP1, ZMYND12, GDPGP1, LOC100420879, AP3B1, FBRS, ENSG00000259353, AC011468.5, FEM1C, ABCE1, TMEM216, RNU6-1160P, GP5, RAB6A, LOC101927413, ENSG00000259235, CNIH2, MSMO1, HOXD1, AL662844.4, CNNM3, TYW3, FCGR2A, SLC19A1, KRT19,
NRM, ENSG00000219294, RBM19, ENSG00000269188, BICD1, CUL1, RIN1, DDX31, SNHG7, RAMAC, STT3A-AS1, ENSG00000270673, NMRK2, HERC1, WDR3, ENSG00000108958, LINC01133, TCFL5, ENSG00000261416, SNHG16, ZNF644, MIR3936HG, RNU7-1, FER, UNC119,
ENSG00000260498, CHP1, TAF3, EMBP1, SEH1L, C17orf113, ENSG00000259375, LINC02542, ACVR2A, JAM2, ENSG00000214264, AC091891.1, LGALS1, TXNDC12, NPTXR, TMEM240, RPL21P122, SNORA38, FSIP1, KCTD1, AC124784.1, JAML, TRPM6, MRE11, CLK4,
AC091133.3, GARIN5A, P2RY12, GFRA2, AARS1, ABCB8, PPP2R2C, VPS37D, DNAJC2, SCDAL, ENSG00000270876, BLACAT1, LRRC45, GALM, SLC35D4, TLK2, ENSG00000255533, LINC02985, EGLN3, FLJ46284, BANP, CIPC, MOCS1, HMGN1P33, ABTB3,
GRIA2, PSMB4, TRMU, KITLG, SELENOOLP, ZNF582, AHNAK, AC096649.1, GOLGA7B, CEBPA, ENSG00000182621, CEP83-DT, PTOV1-AS1, RFX5, LINC01117, SLC49A4, NTF4, NAPEPLD, CKAP4, TRAPPC12, GIMAP1, THUMPD1, ENSG00000204529, ENSG00000233723, LINGO1,
FOCAD-AS1, ENSG00000213904, ENSG00000237525, PHACTR2, COL20A1, ATF6B, LOC105370489, PARP4, AC093916.1, MBTPS1, AMD1, MTCL2, MIR1915, RANBP17, LINC02093, AC012414.5, AC078820.1, MICAL3, GHRHR, KCNK5, EMC8, AC112219.1, DNAJC27-AS1, SYT7, ENSG00000214145,
ENSG00000231228, PNPLA1, MIR4466, ALDH3B1, SF3A1, ENSG00000260430, MAP2K6, ENSG00000255513, NEDD9, CFAP52, AL031709.1, MPHOSPH9, YAF2, ENSG00000264813, ISY1-RAB43, ENSG00000273341, AL392046.1, ENSG00000278041, ENSG00000232600, LRRC74B, AC078883.2, ENSG00000185834, SDCCAG8, SLC71A3P, ENSG00000283553,
ZDHHC13, ENSG00000257065, IL10RA, AVPR1A, AC069213.1, AC139887.1, ENSG00000253434, PPT2-EGFL8, SMC5, CLINT1, MIR3155A, PITHD1, CRYBB3, AP1G2, REEP1, CWF19L2, GTF2F2, DNAAF5, SLC35E4, LINC00896, STARD13, MDFIC, INSYN2A, PPP3CB-AS1, ENSG00000271849,
ZBTB20, TUBGCP6, LINC02288, ARHGAP22, EIF5A2, SH3BGRL3, FBN3, MED22, BNIP2, HSPB2, GCC2, ENSG00000172974, MTPAP, NDUFV1-DT, SNRNP70, RNA5SP457, LINC00632, KCNK7, PLPPR5-AS1, ENSG00000225742, SDC2, CISD2, GCA, PSORS1C1, RTKN2,
LPXN, COL19A1, ZNF497, ALDH1A3, PRMT7, ENSG00000238094, H3C13, PPP1R42, CHCHD6, RNF168, ENSG00000283257, FAM117B, RPS10-NUDT3, NMBR, PTAFR, ENSG00000256007, C11orf98, AC079447.1, ADCK1, BCAS1, ZNF697, TNPO2, AC019131.1, SSBP2, NHLRC4,
MED27, GPR20, AL606537.1, TALDO1, DNAAF4, SFR1, ENSG00000257303, DDX60L, AC007193.1, LINC03048, AC022007.1, ENSG00000215572, AP1S1, RAN, H2AC7, ENSG00000255949, SGPP2, AC000035.1, CDK4, MT-TT, TIGD6, HDGF, JCHAIN, MRTFA, HSD17B7P2,
ENSG00000249967, AEN, ENSG00000261437, APOBEC3D, COA4, ENSG00000234177, LIMS1, IL32, ZNF562, FYRD1, GUK1, TBX21, MT-ATP6, PAIP2B, TPSP2, LRFN1, DCHS1, DPCD, RHEBL1, ODAM, RASSF4, PVT1, PLAUR, DKK3, CYLD,
EEF1B2, ENSG00000229862, CCDC91, LOC105379350, MRPS35, NDUFA3, ENSG00000228262, ENSG00000274934, LINC02257, LIPT1, PLEKHA6, LINC01890, ENSG00000227973, RERGL, ENSG00000235035, FAM50A, RN7SL346P, LOC101929609, AC233280.1, ENSG00000280302, ENSG00000279654, AC034198.2, KISS1R, SH3KBP1, C22orf23,
VKORC1L1, AC005355.1, SAG, H2BC5, LOXL4, IQCN, NCKAP1, TPD52, AC009041.1, NRDE2, CYB561A3, GUSBP1, EIF3EP3, GMCL1, LINC01778, OTOP1, RNF183, SMAD2, MAP2K4, KPNB1-DT, CNTLN, SMIM13, INHBA, SAV1, C1orf50,
TBL1X, CDYL2, MATN1, RNU6-990P, FCRL4, CMAS, BCL9L, ENSG00000213160, C11orf96, SDHB, EMC4, DHRS2, PTGES2, ENSG00000215067, DYNLL2, EDA, FBXL3, CAPRIN1, INCA1, CALML4, IL2RA, BRINP3, POFUT4, EVA1B, SLC8A3,
VPS4A, LINC01393, TRAM2-AS1, IGF2BP2, DDX52, ENSG00000237352, LINC01962, LINC01227, C10orf88B, GGT6, ENSG00000258895, TTLL13, PORCN-DT, ARID3B, DUS4L, MIR4726, TUT7, RFX8, CPT2, EDEM3, ENSG00000270780, ENSG00000226239, PBX4, PALB2, AC025048.1,
TRIM29, GJC1, PAXIP1, ENSG00000226644, S100PBP, GSK3B, STPG1, LCE1A, ENSG00000253355, RBL2, AC106782.5, ENSG00000269403, ENSG00000227713, WDR62, AC007663.4, RNU2-17P, CCR7, CYB561, PPP1R3C, TMEM88, ENSG00000261202, TWNK, CNTNAP5-DT, SCAF1, PHLDA1-AS1,
ARAP2-AS1, ENSG00000283411, TIMM9, NT5DC3, LTAP1, RBMS2, AL359317.1, ENSG00000236333, TIAM1, ZNF345, ARMCX5-GPRASP2, CHD1L, ZFTRAF1, ENSG00000213888, ENSG00000278888, RN7SKP119, BMS1, EPHB3, REEP4, COX4I1, HID1, ZNF384, LINC01411, PER3, POP7,
LOC124900217, GNAT1, AC008897.3, ENSG00000235586, HDIP1, LINC01460, MIR5695, LNCHR1, SNORD3J, FYB1, CHMP3, PLGRKT, RPL17P11, PLD1, ATOSB, HLTF-AS1, LCA5L, GSDMC, ADAM17, PCSK6, TNFAIP2, ZNF219, RNA5SP67, IGLV3-9, CAMK2G,
COX18, ZNF837, CDH4-AS1, ENTPD8, CLK1, ENSG00000226900, STK11IP, ENSG00000133961, AC009831.1, MIR1228, ENSG00000269107, STAT4-AS1, SLIRP, ENSG00000255104, LOC101927588, CLCNKB, IPCEF1, PELI2, MSLNL, DENND2D, STXBP5-AS1, PUM3, ABCA9-AS1, EIF3M, TAF1B,
SENP6, TNS2-AS1, CHMP1B, YAP1, TTLL7, FAM43B, LOC124900414, XRCC3, ZNF623, SDC4, UBE2D2, ENSG00000263063, ENSG00000268157, KMT5B, YTHDC2, UBE2V1, HIP1, PLA2G4F, GCNT3, ASPNAT, CENPX, SHOC1, ANKRD11-DT, GMPS, PLXDC2,
SNORC, RNU6-797P, LZTS1, SHPRH, EFNA4-EFNA3, APOC2, RP9P, HIPK4, ZBTB41, EIF5A, FYCO1, TXLNGY, C7orf78, C1orf53, ZNF576, ENSG00000105793, UFM1, C1QTNF12, ENTPD1-AS1, SAC3D1, HEATR5A-DT, ZNF184, BANF2, GTF2IP12, INPP5E,
CHMP4C, RMP64, KRT18P31, AL691403.2, LINC02205, FOXRED2, BST1, RARA, AC089984.1, DDX19B, RPL23AP12, TMPO-AS1, ZNF425, KDM4B, PGM5P2, SUSD3, LNC-LBCS, TRIM2, MIR193BHG, CRTC2, CHML, RNF14P3, SLC17A5, HOMER3, ENSG00000277878,
BRI3, ENSG00000251298, RNF114, IGHA1, LAMA5, ENSG00000259664, RPS15A, TXNDC5, CSTF2, ADGRL1, HERC4, ENSG00000258887, ABHD17B, ANKRD52, LOC730668, KLF7, TRAJ45, LINC03053, IMPA2, FUZ, CCDC82, TMED4, PJVK, ENSG00000280429, PRR14,
CMTM4, ZNF674, AC243547.2, KLK1, GAS5, WNT5A-AS1, TP53TG1, PYROXD2, GATAD2B, RHOXF1-AS1, AL109976.1, SLC25A1, SORL1, CBX4, THOC5, ENSG00000226440, AF129408.1, ENSG00000277072, CES5A, ESPN, PPP6R3, ENSG00000254854, SAMHD1, RPL36A-HNRNPH2, COPA,
RNASE2, ZNF799, SLC25A38, POLR2J3-UPK3BL2, ENSG00000261147, VWA5B2, KLHL11, SRRM2, SNAP91, ENSG00000251450, AC024575.1, MAN2A2, HAUS5-DT, AMN1, ENSG00000271222, PDGFD, AC021678.2, NAA60, LINC02751, UGGT1, AL137804.1, C4orf33, CDHR5, MISP3, DLX2-DT,
SIGLEC10, MIR548AX, PPARGC1B, ENSG00000224579, KAZALD1-DT, PDGFRB, BTLA, TPM3, ARHGAP24, ENSG00000260340, PPM1D, CISD3, EID2, MIR4513, SNORD118, LINC02099, MTRF1L, MAP4K5, CTTN, WNT7B, PDCD2L, B3GNT4, GHDC, RPS16P6, QARS1,
SHCBP1, ZNF461, MYO1G, MB, GHR, NAT10, TPGS2, ENSG00000231728, CIBAR1, LMO7, XRCC4, SFTA2, PRKX, SSC4D, IFI30, ANKRD20A5P, SRD5A1, ENSG00000261239, LINC01524, GSTM2, LINC00667, TP53I11, MX2, CST2, CXCR2,
AC108868.2, FIRRE, BUD23, RNU6-369P, LOC105370670, ZMYND19, ENSG00000223475, COX6B2, ZNF555, MGA, AFG3L1P, AL023803.2, ENSG00000246263, ST6GALNAC4, AC023632.6, ENSG00000233246, RBM28, MFSD2B, SLC7A10, EXOC7, FBXO44, IRAK4, PSMC2, TNFSF8, BATF3,
ENSG00000236894, ENSG00000234571, SLC4A8, ATG4B, STYXL1, PCSK9, RPPH1, LINC03143, TCF4, RSPH3, PRKACB, C12orf75, AC008655.2, MT-ATP8, HMOX1, ANXA11, PPCS, LINC01876, FGF21, AC010737.1, STT3B, AC122683.1, ZNF649, ENSG00000198923, TSPAN3,
SMG1P5, DNAJC4, HLF, SGF29, LINC00869, OMA1, RAB11B, PPP1R26, NR4A1AS, ENSG00000278077, ENSG00000257564, SLC71A2, MSC, AC021422.1, AL392086.1, XKR4-AS1, LDHA, ENSG00000218586, CAPN12, ZBTB8A, TMEM106B, RPS4XP16, MCM6, ZNF843, SLC2A9,
AC079336.1, OARD1, EIF4G2, PICALM, RN7SL738P, TMEM51-AS2, ASPHD2, CFDP1, CBX2, LINC01436, ATG5, ENSG00000258215, HPSE, ARL5A, COLGALT1, AL359711.2, NDUFV1, PDCD5, KCNN3, MIR4733HG, AC011498.3, EXOSC3, TAF1D, AC245100.6, AL034349.1,
MMP16, MREG, LOC105374593, ENSG00000259130, CYB5B, RAB8A, H2AC12, HISLA, KCTD16, FDX1, MAGEF1, OPN1LW, AC132872.2, ZBTB2, SLC16A10, MT-CO1, MLF2, ITGA2, HERC2P2, BRICD5, Z82202.1, TOMM6, PLEKHF2, AC007223.1, TRIM25,
OSGEP, EMP3, AC114488.3, ZBTB37, SNX24, ENSG00000245910, TBC1D5, ZRSR2P1, ATXN7L2, DNASE1, TIAL1, SEL1L, ZNF664, SERHL2, SNHG29, KREMEN2, GTF2IRD2, DLK2, ENSG00000226803, BMF, CNR2, ENSG00000268133, ENSG00000280734, GBP6, ENSG00000277466,
FAM66B, TAF1A, PPM1N, ISLR, ENSG00000272374, SLPI, ERCC8, NOTCH2, CFAP61, SPATA13-AS1, MMP7, HOXB-AS1, CHRM5, AC008759.3, RPL17, STAG2, ENSG00000279708, FUCA2, ECD, YKT6, ACP2, THEM4, COPS5, ENSG00000228620, PNKD,
LINC00877, TEX41, RNU6-342P, AC021016.3, VTRNA1-1, TJAP1, AC009065.5, LINC01115, LNP1, MB21D2, CLEC3B, HS6ST1, HCFC1-AS1, ZFP36, ZNF773, FILNC1, ENSG00000254286, HAS2-AS1, TMEM255A, TMEM132E-DT, GLUL, AC254633.1, SMAP1, PIKFYVE, ENSG00000253981,
ENSG00000280221, ENSG00000259229, PSMD3, ENSG00000185960, ZPR1, CTCFL, PPHLN1, VIPR2, AURKBP1, MIR4767, ARHGAP20, AC245140.2, ZNF594-DT, OLMALINC, NCAM1-AS2, RNU6-1060P, ENSG00000279693, LOC101927572, DIPK1B, ZNF652, ENSG00000267280, ARHGAP42-AS1, AAAS, COL18A1, AL732314.6,
CD55, KIAA1328, ENSG00000260729, ENSG00000254992, CERS6, SCG2, ABHD11, C1orf105, PPP1R3F, BCRP4, FGFBP3, MIR8066, PPIEL, YTHDC1, ST3GAL1, SCARNA16, RRP36, NIT1, AC242426.2, LOC105378933, DAND5, ARHGAP45, GCC2-AS1, PTCH1, LGALSL,
SMIM15, Y_RNA, ZNF605, MATCAP1, RXRB, FBXO2, AC020928.2, YJU2, CPVL, CCDC7, GBX2, SSR1, DSE, LOC100422526, E2F5, ENSG00000267432, LINC00237, FUT1, DARS1, ENSG00000267552, EBF1, GOSR2, RTBDN, ICMT-DT, WIPF2,
NBPF26, ENSG00000260806, LOC100128362, SNHG33, ARAP1, ENSG00000257097, ENOX2, SKA3, NPC1, STON1-GTF2A1L, CARD6, BDKRB2, ACE, GRIA1, ACSL3, ENSG00000254333, CNP, GAS6-DT, ARTN, LINC01091, PTPRCAP, NUP155, RUNDC3B, PXT1, ENSG00000259171,
SNRNP25, CYP51A1, ZNF580, B4GALNT4, EIF1AX, CIAO3, TNFAIP1, LIMA1, AC022613.2, UXT-AS1, H2AZ2, ANKRD13B, L3MBTL2, LY75-CD302, COPS5P2, AC096586.2, CCDC87, ATF3, ENSG00000197099, CBX3P2, MAEA, RNF170, CASC20, KLHDC7A, RDH10,
SRCAP, ENSG00000283142, AFG1L, ENSG00000267375, ENSG00000280422, MBOAT1, HMGN1P12, TRIM28, THAP2, ZNF684, UBE2Z, DOCK7-DT, AP001208.1, MRPS30-DT, RNA5SP60, PAIP1, ALG2, ENSG00000265982, ENSG00000260927, FOSL2-AS1, NOP10, CEP95, CREBL2, UPK2, SNX14,
NOP56, RBBP5, DDX51, AP001160.2, CDK7, RPL31P7, SART3, AC009812.1, RAB3C, AC008154.1, LOC100996660, TRPC7, SMARCD1, CALR3, DAPK1, AC093503.1, DDX10, UVSSA, SLCO5A1, ENSG00000275871, OR2V2, EXO5, AC104695.4, CAMTA1, AC016027.1,
GUCD1, ENSG00000261804, MIR1243, SAYSD1, SNORA73A, MYO1B-AS1, RPL36AP11, H1-5, LTV1, COMMD3, SRSF4, POLG-DT, PPP1R16B, LPGAT1-AS1, ATF1, DPP7, GJB6, COMMD9, ZBTB33, RPSA, OVOS2P, RP2, TRAPPC6B, STRIT1, MYO15A,
TYW5, MIR4521, DVL1, LOC124905170, AC025370.1, LINC02609, SDHAP1, ZWILCH, NEBL, DCUN1D5, TSTD1, AL356753.1, AC007563.2, CXCL8, SNTB1, ENSG00000202360, ITFG2-AS1, ABHD5, SUMF2, ENSG00000227737, TP53I3, IZUMO4, FUS, COL18A1-AS1, SLC20A1,
CCNYL2, COL9A1, ZNF84-DT, BUB3, NNT, ENSG00000250494, CDIP1, ZNF449, ENSG00000266929, UTS2B, AC110285.4, ENSG00000234104, Z83839.2, SLC18A1, AC127024.5, SLC44A2, MARCHF10, EQTN, INSRR, GJC3, RBM17, AC017002.1, ENSG00000187172, APLP2, CDC73,
CRY2, NDUFB8, SAP18, USP46, AC106820.3, MYL6B, RNA5SP407, STXBP1, GALNT16, RPS17P6, ZXDC, ENAH, CLNK, FOXP2, ENSG00000255730, ZNF69, MORC2-AS1, SLF1, RMP24P1, BBOF1, PRSS27, ENSG00000250906, ENSG00000256632, SHISA2, MACC1,
CEP192, ENSG00000254635, CCSER1, AP006545.1, TTC8, PRPF40B, NECTIN1, FBXO6, PCK2, SENP2, UFD1-AS1, ZC2HC1C, GABPB1, ENSG00000203435, XXYLT1, ENSG00000230521, ORC2, OLFM3, AL359636.1, WRAP53, PTPRC, CENPH, ENSG00000259984, TONSL, SLC39A3,
TNRC6C-AS1, MKNK1, ENSG00000256843, RABAC1, TUBA1C, HEATR1, SYNC, SMCO4, ENSG00000220204, KLF4, NBPF19, AL645608.7, CLDN11, SPESP1, ENSG00000188280, LINC01456, AC104123.1, ZNF35, AP2S1, MIR124-1HG, ENSG00000254924, MIR6879, MKRN1, AC121338.2, NEU3,
ANXA4, MIR138-2, DCAF11, PSMD7, UBE3B, AC099541.1, PPP1R12B, WDR54, LRRK1, TRMT13, FANCM, TRAF2, SLC46A1, C1orf87, RC3H1, HDAC10, NXPH1, TNFRSF12A, RECK, CCL24, ENSG00000233858, HLA-F, MIR1205, ZBTB42, TRIM68,
RBAK-RBAKDN, KMT2D, ENSG00000275674, ZNF274, MIR3143, SLMAP, DGAT2, AC013731.1, AC015878.2, CDC20-DT, KYAT3, AP000350.5, HIPK3, ENSG00000227959, GALNS, MIA3, GCDH, ENSG00000266036, ATPSCKMT, SQOR, ZNF594, ENSG00000259867, GIGYF2, GTPBP1, PI4K2A,
TP53BP1, ARNT, RING1, SPOCD1, TRIM37, PTPN3, C3orf52, WSB1, C1orf52, IFT81, BECN1, ENSG00000272430, DPY19L2, SPCS2, ENSG00000204685, ZNF429, ENSG00000273167, ERI3, ENSG00000229754, SNORA48, ENSG00000265401, AMACR, DENND10, AC009630.2, ATP5MF,
CST9, RPL7, AKT1, ENSG00000241889, KCNK4, ENSG00000250299, WAC, ENSG00000283485, PEX13, ENSG00000269622, STX17, DPP4, ENSG00000272146, LRFN5, DYRK3, SOWAHD, FAM181A, BRI3BP, ENSG00000215177, TRHDE, SLITRK4, PROCR, DDOST, RGS5, TRPM4,
ENSG00000265257, AQR, CXXC4-AS1, FAM167A, MT-ND3, ABCB7, CIDECP1, COMT, ZNF444, PKP1, CFAP36, RPL30P12, RBCK1, INSM1, GARNL3, RCBTB2, GPR35, CHST15, SNORA24B, ENSG00000279491, ENSG00000279036, ARHGEF16, STAMBP, SNAP25-AS1, NCBP2-AS1,
ABCD4, PRRX2, YTHDF3, CAPN15, ENSG00000279443, RPL32P3, NRDC, AC008438.2, LAMP5-AS1, BTN2A2, RBISP6, SUN2, PJA2, ENSG00000225105, KLHL18, NAGK, ZNF547, KTI12, CA5B, TCOF1, LINC01431, AC126175.2, FANCD2, SNORD87, TMSB4X,
TMEM222, SNUPN, DCAF10, ZKSCAN2, LMTK3, TMEM200B, SEC24C, LINC02550, MRPL42, TMEM230, ENSG00000282996, LYNX1, CERS6-AS1, KCNJ5-AS1, POLDIP3, LONRF3, ZBTB5, TPPP3, SLC45A4, HEXIM2-AS2, DNAJC9, GLIS3, AC015845.2, ELOA, LHX2-AS1,
KCNJ11, GIPC2, ENSG00000256100, LANCL1, LOC124903523, AC027277.2, TTLL4, FBXO34-AS1, ECHS1, LRG1, COL27A1, GXYLT1, SNHG10, FRA10AC1, LARS1, ITGB7, CUX2, ENSG00000279361, LOC124900305, ENSG00000257137, ING3, SLF2, C1QTNF1-AS1, SALL2, AC100768.1,
SPATA7, CASP10, VN1R48P, RAB44, COPG1, LRFN4, LOC100128993, PMF1, RNU6-123P, ITGA5, FBL, ENSG00000249433, ASCL2, ENSG00000279364, RNU1-123P, HEY2, BHLHE22, ROM1, HOXD12, H1-10, MYO3B, ETV3, ARRDC3-AS1, SDHAF4, ENSG00000248101,
ENSG00000278995, FAM78B, TAF15, ZC3H14, ENSG00000226659, GHRL, ADCY1, ZNF260, TAPBP, NIPSNAP3B, RPS27AP4, TRMT10A, SLC8B1, LIMK1, ENSG00000263096, NT5C, NSD3, KLHDC8A, LOC105372705, CFAP70, LY6E, CHAMP1, CRLF3, TM7SF3, IRF2BP2,
ENSG00000251317, ZNF790-AS1, CCDC144NL, ENSG00000275069, SANBR, CPLANE1, METTL6, MED19, C8orf74, CERK, MEG3, EGOT, BLMH, BRD10, PGAP3, ABCC5, ENSG00000251682, PCP4, RPL37A, ZDHHC5, SMIM22, RAB17, RAD51B, ZSCAN12, AC100830.2,
TEX9, TRRAP, BAZ2B, AL050403.2, MPHOSPH8, TIMCC, MICU3, AMER1, ENSG00000221990, OPRM1, CHLSN, MLLT11, MIR3135B, AC129492.2, ENSG00000234535, AC008525.2, GNAI3, LOC100422493, ENSG00000254483, TOR1AIP1, SERINC5, RPSAP46, RASGEF1C, CAPZA1, PDGFRL,
AL390195.1, ITPR1, HTR7, PIP5K1C, TAX1BP1-AS1, ANKRD42, INO80E, AC078850.2, SZT2, HMGCL, LINC02846, ENSG00000269388, ANAPC10, YIPF1, KCNC2, RAB8B, AIF1, CLSTN2, DPYS, ENSG00000236939, BRCC3, LINC01700, GFOD1, SLC27A4, AC005332.1,
LOC124903667, ENSG00000254894, HACD4, AC120498.9, LOC107985532, NUCB1, JOSD2, AC009309.1, ZNF337, RIN2, CD70, LAMP2, HARS1, ASPG, RNPC3, NDFIP1, TSEN34, CDC25A, AC087721.1, ENSG00000254387, PTGS1, SAXO6, H3C4, TTLL9, PTBP3,
CKMT2-AS1, CD82, SLC27A1, ENSG00000270562, AVPI1, SLC27A2, DTNB, ZNF516-DT, ENSG00000234967, ZFR, SALL3, DCTN6, KLHL8, QRICH1, AMY2B, MYBL2, C19orf53, LOC124900339, ENSG00000228897, ENSG00000281808, TMEM167A, AC138123.1, PCDH10, RCOR3, AC026992.1,
STARD7, DIS3L-AS1, FOXQ1, AC067817.1, AC073046.1, NRAS, TNFAIP3, XPO1, ENSG00000258569, MXRA5, ENSG00000258982, STRADB, ENSG00000273596, ZSWIM1, EPC1, ENSG00000282827, ENSG00000253907, SLC25A16, SETBP1-DT, MAP3K11, CCN5, ENSG00000251015, PLK2, CHRNB1, ENSG00000279368,
HERC5, ZNF783, SNX7, ENSG00000228709, SLC9C2, AC093627.3, ENSG00000280392, WDR59, MIR4727, AUP1, STAT6, EPS15-AS1, AC091044.1, STYK1, OSTC, TMEM183AP2, SPG21, EIF4A2, ENSG00000275772, CPB2, OPRL1, FBXL7, PLS1, FALEC, PARVG,
MARCKSL1, SH3GLB2, SFXN5, SPPL3, FKBP5, TNFSF10, BIN1, ASH1L, CATSPERE, PTPA, AMPD3, SCO2, CDKL1, AC018761.4, BCL10, MRM3, TIFAB-AS1, FHL2, AC068418.1, SNAPIN, RPL15, MIR3921, IRF2BP1, GRM8, NAT9,
HERPUD2-AS1, ARHGAP12, ENSG00000232734, ENSG00000233529, ENSG00000235912, AC022509.3, GARRE1, RNU6-437P, RAD50, CCT2, TUBA4B, JAK2, SAR1B, RNA5SP279, SAT2, IL12A, FUT9, OR5BR1P, PPAN-P2RY11, ACTG1P25, ZFAS1, CIAO1, NRSN2-AS1, LINC01291, TNFRSF18,
ENSG00000260479, GOT1, ENSG00000257341, LEKR1, CDC34, ENSG00000245281, MAD2L1, DLX1, SERTAD1, ENSG00000226540, SMG7-AS1, LAMA4, LHX1, GPR4, AL645608.8, AC012073.1, LINC01547, ENSG00000232725, PFAS, PNPLA3, ATP6V0E1, SLC17A4, OR10AE3P, SLAMF1, ARL6,
ENSG00000279610, RPL6P4, ENSG00000248278, MT-ND5, INSIG1-DT, HEXIM1, PKNOX1, AL807752.5, HTR5BP, THAP9, ZNF782, SESN1, BCAP31, MARCO, ITPKA, GGCT, CPSF2, LRRC23, SSR4P1, CCT6P1, ENSG00000245322, DONSON, AC108142.1, ENSG00000205971, RXFP4,
ENSG00000261054, SLC4A5, NINJ2-AS1, UBQLN1-AS1, PIK3R2, MAPK9-DT, ANKRD36C, ENSG00000267634, PPP3R1, ENSG00000280916, ZFAND2A-DT, ZNF213-AS1, LIN28B-AS1, UBA2, MPPED2, LILRB5, MAOA, MLNR, LTB, AC032019.1, AP003476.1, ATXN3, COMMD8, ZNF516, NEUROG1,
NPHP3, ENSG00000253181, ENSG00000253217, SRSF1, PFDN4, MEGF6, TP53I13, EML6, ZBTB11, RN7SK, RXRA, SNX30-DT, AP4M1, DLGAP1-AS6, ERH, PPFIBP2, SFRP5, IK, AL133457.1, MYO9A, TRIM55, SPTLC1, ABALON, PADI2, PKD1P6,
TSFM, AL049795.2, BX255925.1, MIR4669, CPLX2, GNB1L, SH2D3A, GINM1, ENSG00000279719, ENSG00000276650, SETDB1, AP005264.3, LINC02391, TTC33, NFX1, FCRL3-AS1, TCEAL8, AC133106.1, GPX4, KLHL36, LYSET, DPM2, PPIL1, PYCARD, MCF2L2P1,
HHIP-AS1, SLC28A3-AS1, NKG7, STK35, XPR1, ATP6V0D1-DT, FBXO47, HMX1, RAB23, SPAG6, CCBE1, CTCF, IP6K3, AC002091.1, ZNF670, PRSS12, DCAF8, APOBEC3B, TMEM14B-DT, LRFN2, ENSG00000269968, ENSG00000281348, NDUFAF8, DIPK2A, BARD1,
ZMYND8, TTLL12, LIN7C, HOXB6, TOGARAM1, MS4A14, RIPOR2, AC026202.3, ZNF8-ERVK3-1, UBE2L6, DTX4, TRIP10, AL132875.2, RRM1, AC078828.1, ENSG00000216425, OR2L9P, ENSG00000233871, P4HA1, ENSG00000212541, RNU6-384P, PPIL3, AC106875.2, SEMA4B, ISCA2
